Organism: Homo sapiens
Source: Orphanet rare diseases and associated genes

Associated genes (1):
- TRIP11 (thyroid hormone receptor interactor 11): disease-causing germline mutation(s) (loss of function), PMID:20089971

Disease: Achondrogenesis type 1A
A rare, lethal type of achondrogenesis characterized by dwarfism with extremely short limbs, narrow chest, short ribs that are easily fractured, soft skull bones and distinctive histological features of the cartilage.
Identifier: ORPHA:93299
Parent terms: is a Achondrogenesis
